GOBP_CELL_REDOX_HOMEOSTASIS
Mus musculus, MSigDB 2026.2.Mm, GO biological process

cell redox homeostasis

Exact source: GO:0045454

Members (37):
Abcc1, Apex1, Chd6, Ddit3, Egln2, Ero1a, Ero1b, Gclc, Gimap6, Git1, Glrx3, Gpx1, Gsr, Il6, Krit1, Nfe2l2, Nnt, Nqo1, Nxnl1, Prdx1, Prdx2, Prdx3, Prdx4, Prdx5, Prdx6,
Prdx6b, Selenon, Selenos, Selenot, Sephs1, Slc2a10, Txn1, Txn2, Txndc2, Txnrd1, Txnrd2, Txnrd3
